# Testis-specific tbp-associated factors (T-TAF)

Organism: Drosophila melanogaster
Source: FlyBase gene groups

Members (5):
can, mia, nht, sa, Taf12L

Identifier: FBgg0000352
